# Endotoxemia

Organism: Homo sapiens
Source: miEAA, MNDR precursor

microRNAs (5):
hsa-mir-342, hsa-mir-143, hsa-mir-150, hsa-let-7g, hsa-mir-146b
